increased protein localization to actin fusion focus
Schizosaccharomyces pombe, PomBase single-locus phenotype annotations

A cell phenotype in which the localization of a protein to the actin fusion focus is increased.

Identifier: FYPO:0007095
Synonyms: increased protein localisation to actin fusion focus
Parent terms: is a abnormal protein localization to shmoo tip; is a abnormal protein localization to actin fusion focus

Genes whose perturbation gives this phenotype (3):
- acp1 (F-actin-capping protein alpha subunit): acp1delta (deletion, microscopy) PMID:31495586
- acp2 (F-actin-capping protein beta subunit acp2): acp2delta (deletion, microscopy) PMID:31495586
- fus1 (formin Fus1): fus1(1-491)-CRY2(olig)-fus1(792-1372) (fusion_or_chimera, Not assayed or wild type, microscopy) PMID:36202103; fus1(1-491)-CRY2(PHR)-fus1(792-1372) (fusion_or_chimera, Not assayed or wild type, microscopy) PMID:36202103; fus1(Nt)-for3(FH1)-for3(FH2)-fus1(Ct) (fusion_or_chimera, Not assayed or wild type, microscopy) PMID:35673994; 2 more
